Pathway: purine ribonucleosides degradation to ribose-1-phosphate
Species: Homo sapiens
Database: HumanCyc, ConsensusPathDB

Genes (3):
ADA, PGM2, PNP
